microRNA set: AUGUAAC
Species: Mus musculus
Database: miEAA, miRBase Seed family mature

microRNAs (2):
mmu-miR-379-3p mmu-miR-411-3p
